Transcription factor: CBX2 (chromobox 2)
Organism: Homo sapiens
Source: TFLink, small- and large-scale evidence (part 1 of 2)

Targets (3781):
MLH1, MANBA, FBXO34, RTN4RL1, LDLRAD3, USP24, THAP7, ZDHHC11, IGSF3, TENT5A, TNNT2, RPP25, INSIG2, FUNDC1, SMYD2, NPSR1, SCAP, VIPR1, PRAC1, AKT3, FBXO32, TIAM2, IKZF2, RYR3, CLEC20A,
TRIM7, CDH23, JAG1, ANTXRL, LAX1, CNKSR3, PDE1B, RAB31, FNDC5, TUT1, RAB35, RAB6C, CYREN, HTR1D, CELSR3, ARHGEF4, ALX3, CBX8, LAIR1, ABCG2, NPR3, ANKRD54, PTGR3, RNF187, PLEKHA1,
CHRNA9, SIPA1, RGS7BP, SERPING1, PGBD5, QRFPR, PGBD3, GRM4, NPR1, CIITA, PROKR1, CDA, TRPV6, GNAZ, FIGLA, CLPS, TTR, HMCN1, LRCOL1, SMUG1, ALDH7A1, C2, PRSS16, ACER3, CNBD2,
BMP7, CLDN5, CTTNBP2, CPD, SOCS6, PREX2, OSCP1, SAPCD2, PEX14, NPTX1, IGLV4-69, RCSD1, ELOVL2, LONRF3, RSPO1, MT-ATP6, KRTCAP2, CREB3L2, TMEM51, ANTXR2, SELENOV, ACOXL, JPH2, SP8, SORBS1,
TSPAN31, RGS6, STX10, ANGPTL2, DPF3, DLGAP1, ATP6V0A4, SPAG1, TK2, SH3RF1, NIF3L1, MTRR, PDE10A, SEMA4D, MAPK12, C10orf143, GTF2A1, NPL, LTV1, MFNG, ADM, CDKN1A, GBX2, SLC12A1, VPS13B,
TTYH3, KL, TARBP1, ACE, AP3B1, YTHDF3, ZNF804A, MMEL1, MAPRE2, APBA3, SPPL2C, PRPH, IL12B, DTL, PLCD1, CHD9, ARHGAP36, RNF39, NOTCH4, AMPH, GRIK1, EFR3B, DHX40, UNCX, LAMC1,
IGLJ2, KRT79, CACNA1F, SLCO4A1, MYO1F, C5, BRD7, STARD3, RAB11FIP5, COL6A5, DNAJB8, OSBPL3, DIP2C-AS1, GRM7, TMEM64, KCNK12, ZNF567, POF1B, SPAG17, UBE2I, REST, ADGRB3, C10orf90, PCYT1A, FOXN3,
FGF8, ZDHHC23, ZNF608, RASGRP2, FBLN5, ATP1A2, MAST2, SAMD14, ITPRID2, SERTAD4, BID, NECTIN2, C3orf70, PLA2G4E, NCAM2, WSCD1, PRKAG2, C1orf94, CHD5, TTYH1, INAVA, LCLAT1, IL10RB, EMX2, ZNF592,
FA2H, ZNF775, KCNC4, SKIDA1, ELF4, KLF15, HMGN5, CCDC177, PPFIA2, NME1, SPARC, TSLP, CPVL, COL9A2, MT1H, CIMIP6, RPL15, MSI1, RPL36A, AKR1E2, GPD1, MESP1, DCLK3, KIAA1549L, SLC25A12,
CD302, CCDC47, WWTR1, CTNND2, TSGA13, CTNNA2, FCAR, CRNKL1, NOS1, GOLGA8A, CA3, TPH1, NEO1, NRCAM, DACH1, RRS1, PRAC2, ASB16, KLHL35, CCNG2, DUSP6, ACTL10, STX16-NPEPL1, TMEM106B, LOXL2,
KCTD11, IFT56, SCYGR3, CSKMT, SORCS1, ZCCHC12, GLUL, TREML2, MPHOSPH10, TMEM132B, KCNJ5, FBXL2, ZFR, DIXDC1, MACF1, GNLY, RORB, USP20, CCDC43, GRIA4, STK32A, PDE6D, PHF21B, B3GALNT2, TULP1,
CRYBG3, DNAAF6, OR6B3, TCN2, LAPTM4A, TUBA4B, FBXO8, SLC44A1, POLR3F, NEBL, SFTA2, SIAH1, FKBP1B, TM4SF5, COL4A1, AHNAK, SEC14L1, ILDR2, GRM8, RFPL3S, MYH11, C1QTNF4, VXN, PLEKHG5, TSPAN5,
TFAP2B, PRRT4, CNTN5, INTS7, SIX1, URI1, MX2, SUPT7L, CCDC63, PDGFRA, NAV2, NDUFS3, C7orf33, LSR, PCDHGC4, KIAA0319L, NID2, ARSB, UNC50, AKR1D1, HSD17B6, ZNF488, F3, IL20, CYP4X1,
OLFM1, PMVK, KCNT2, MEGF10, CCND1, GPR37, LHX2, TARS3, SPATA18, C6orf141, PSMC5, NDRG4, NCAM1, IMPDH1, CYP8B1, GIT1, PRELID3A, CRYBA2, PKNOX1, SAMM50, CYP24A1, NUDT5, FILIP1, KLK11, PATL1,
ANKRD33B, IGDCC3, C18orf21, SLC10A7, LILRB1, SAA2-SAA4, CREBL2, APEX2, RFPL1, NFATC1, AMDHD1, SLC66A3, C2orf15, PSD, RPN1, VPS41, DEPTOR, AIFM3, SCML2, MEGF6, USP15, CCDC18, RPS20, CFAP298-TCP10L, PPFIBP1,
TEX56P, PSTPIP1, ASB13, DPYSL5, MBD6, IL10, CALCR, IL19, PAPLN, RMDN2, CYP1A1, SLC9C2, ESRRG, TGM4, KCNA2, EHMT1, LAMTOR5, PARD3, RAB7B, C22orf39, C1QTNF2, ELK3, TRAJ53, WDR93, MECP2,
POMC, PPARA, TRIM25, CAPG, TPST1, CCER2, EFHD1, SPMIP3, FRMD4A, LYZL4, SGCB, CCDC88C, ZNF780B, TUBB8, RAB40B, PCBP4, PVALB, MBTPS2, MAGEE2, DCC, CNR1, GLRA3, SPTAN1, HOXB8, EXOSC1,
ABCC3, HDAC9, NR1D2, IRX4, ARVCF, MRPL3, POPDC1, CTPS2, PTPRJ, ABCG4, TBXT, HOXD4, SPSB1, CLCN1, PRR7, FZD3, RAB25, GALNT11, SURF2, TLX2, RNH1, SPINK4, SPATA22, MT2A, KHDC1,
SOCS2, ACTR3C, SAR1B, PHOX2B, GMIP, TNFRSF9, OXLD1, SFRP2, AKR1A1, SLC43A1, BIRC3, DYDC2, GPRIN1, SLC17A7, AHNAK2, MGAT5B, TENT5D, CLP1, TATDN3, MEOX1, ACACB, CD6, AOX1, MEIS2, RCN1,
ZC4H2, KIF26B, MYOM3, METTL21C, CDKN2B, SPMIP5, SRSF11, TRIM2, GRIN1, MCTS1, USP41P, MAP1B, MT-ND4L, NEUROG3, TMEM203, GRXCR2, TNS1, MID1, KLK15, PCDHGC3, MRPL44, TIGD6, HIVEP3, KCNJ3, HEBP2,
NELFB, ZNF318, MTA1, ITGA9, CACNG4, IL17D, PABPC3, RAB41, ECHDC1, METTL24, GNB1L, ABCB4, LHFPL5, KATNAL2, CCT8L2, ZFP36, HOXB6, DUSP5, FLT4, SLC38A9, CLEC11A, OTULIN, TAMM41, GATA6, RHOQ,
HOXC4, DIO1, ZNF436, CFAP276, CHRM3, NDUFS8, MED15, ZDHHC1, VASH1, COL8A1, VEGFD, TCAF1, TOX, POLR1C, SSTR3, ACSBG1, LRSAM1, MTUS1, LBX1, TSLIG1, VGLL2, FGF19, OTX1, SEC13, ST3GAL6,
TLR2, SOX14, EFCAB6, SSPN, FRY, PRR25, DOC2A, RENBP, ST20, NKX2-4, PDE9A, RWDD1, POC1B, GPR158, ISLR2, AADAT, KLK12, NEUROG2, DBNDD1, NRXN3, ARAP3, AUTS2, DLG2, SNX17, ADA,
CCDC27, IGLV4-60, SMIM32, PDGFA, NPY2R, TRIM44, HDIP1, SPOP, IDO1, BOD1L1, RHCG, CERS4, SCPEP1, NR4A3, PRAG1, CAMSAP3, CECR2, MEF2C, PHC2, TMEM255B, DGKG, OTX2, RCAN1, GLIS3, BPIFA2,
UPK3A, DNAAF1, KCNH3, ISG15, EXOSC3, CLDN10, PSMD8, TTC21A, LGALS3, CHRDL2, CCDC91, GFM1, CPA2, TSPAN33, SENP8, ARHGEF19, SHC4, SEC61A1, TMEM209, CHCHD7, JMJD1C, PSMB8, ACSS3, TMEM121B, NALCN,
SLC4A11, SIRT6, IGLV7-46, FAM43B, COL9A1, ZNF790, KCNN1, COLGALT2, ZNF839, ANKDD1A, PPM1L, CHMP1B, TRAJ21, PTGIS, PEX3, TMEM178A, VSNL1, CYP4F8, STXBP5L, WIPF3, CALB1, PATL2, CNTFR, S100A4, STARD6,
LINGO1, TRAJ45, PRAME, ANKRA2, LUZP4, BROX, LMOD3, SPA17, PACSIN3, CACNB4, NPM3, KLRG2, NAT14, BBS4, C17orf75, RASL10B, KIR2DL4, BMI1, ACCS, VCAN, TMEM59L, KRT36, RAB6D, FBN3, LUZP1,
KRT6A, PHOX2A, NELL1, SETD7, KCTD16, BRD2, SMAD1, RXFP2, RBP3, LRRC71, OR2AG2, FYB2, RPS14, GPR12, SHC3, UPK1B, IL6ST, DUSP3, ZMYND15, PPP2R2C, ALOX5, FERMT3, ADGRG2, KRTAP10-2, TUBA1A,
FAT4, BICDL1, JAKMIP3, SMCR8, DDX54, SNF8, CCDC89, RHEX, OSBPL9, C9, COL15A1, HPCAL4, TBC1D1, FOXP4, PTPRT, NFKBIZ, IL9, CERK, PRDM2, KIF14, MTF2, LMO2, ITGB1BP1, FNBP1, COLEC11,
RASSF8, SYT6, RAMP1, HADHB, BCL9, PLIN4, C1QL1, PPP1R36, QPCT, C1orf210, SSMEM1, LRRK2, TAGAP, CCNJL, PDX1, BTNL9, UNC5A, TCF15, UIMC1, EPB41, TRIM67, FILIP1L, TMEM200A, INO80C, ZNF586,
SKP2, TRBV23-1, HAND1, MAP3K21, WNT10A, IL5RA, SLC6A7, TMEM14A, SAA4, CCDC170, PFKP, GDF7, SFMBT1, OTOP3, NEURL1, DHRS7B, SHOX2, RBFOX3, FAM133B, HOXC9, AKAP12, CH25H, LRMDA, KIFC3, MXD3,
SLC7A3, CEP55, ETV7, KRT24, TMEM185B, RTBDN, TTLL9, ULK3, CADPS2, SMYD3, MUC4, SLC12A3, MX1, CA10, ST6GAL2, KLHL24, RASEF, EDN1, TRAJ33, NIFK, DPM2, PKM, HAVCR2, PCSK2, TGFB2,
YIPF1, PDZD2, SH3YL1, CCDC88B, C1orf159, LCN8, GABRA2, EXOSC5, ENPP1, DNAJC16, KIAA0040, NDP, DOK6, FAM149A, HOXA9, ATP2C2, TMEM52B, SLC30A7, TDRD10, PROK2, NWD2, NRG2, BEGAIN, TRIO, NPY,
OXTR, ZNF563, CLASP1, ENAH, SLC29A1, NIPAL2, ZC3H12D, OR4D1, IQUB, EOLA1, KY, ZNF215, VENTX, PKP1, UVRAG, RAB11FIP4, PRRX1, SLC8A3, SVIL, PPP2R5C, TMEM26, MYO15A, TSN, MCF2L, MAF,
SRP9, NDUFB1, MSH6, CHRD, GDNF, ZNF862, CCDC181, LRFN5, TGIF2-RAB5IF, TCF7L1, SYNE1, KIF18B, MDGA1, MOS, MROH7, MT1E, SLC22A23, NOS1AP, GJB3, HLA-C, ACTMAP, PHF24, FNIP1, GSR, SIM2,
IL22RA1, TMEM178B, RGMA, CFAP61, KIF17, KCNH5, CYP11B2, TPPP3, ANXA2R, RFTN1, VIM, RTL10, C1QL3, EN2, SNU13, NTRK3, MYPN, DNAH12, MCC, ZNF793, MRPL55, MITD1, RBM24, SLC7A6OS, SLC45A3,
A4GALT, ARHGEF10L, SLC46A2, FGL2, RAP1A, GARIN1B, KDM5C, BEAN1, CHSY3, CTSE, PSMB9, FGB, RNPS1, PRND, FOXP1, GIMAP8, ZBTB8A, WDR11, FAM171B, RPS3A, PAK6, DMRTA2, PDSS2, GUCA2B, IMPA2,
ASPRV1, CLIC6, STS, SOX21, SLC26A10P, AKAP10, SYNE2, TIPE3, ZNF205, CHRNA5, POLR3B, HOXB13, IGFBPL1, GPAT3, ADGRD2, FGF12, IGKC, SLC15A3, CHI3L2, TEPSIN, RASGEF1B, CUEDC1, LRRK1, ANK3, POFUT1,
OARD1, C3orf80, PCDHGC5, PPP4R4, IGF1R, COMP, RUNDC1, WNT10B, GLRX3, BLOC1S2, MIMS1, PLEKHA2, PAF1, PODXL, RAB12, MAP3K4, GRIN3A, OCM, CFAP91, ALX1, HLX, LZIC, RNF125, AQP3, IRAK3,
DRAM2, NEGR1, TIAM1, LSAMP, OSBPL5, OTP, SHF, HEY1, TTLL3, PIWIL3, CYP11A1, TGM7, RSPO2, NOP58, NAT16, GNB5, BET1, MARK1, RNF182, ANKS6, FRMD1, STK3, NFKB2, MGAT4A, SLC25A28,
TCP1, GRN, DTX1, SDC2, NR1I2, TMEM70, SMARCA2, TMSB10, RBM28, SASS6, TRIM46, MAMLD1, CCND3, ITPR3, OTOP2, ANXA3, SHANK2, TPRN, NCOA2, KBTBD11, ASIP, NAA25, PHF12, FTCDNL1, HK3,
FBXL12, CCR5, ZFHX3, VPS25, CTPS1, SIM1, SULF1, TMEM25, SLC25A52, JAM2, SYTL3, ANKRD60, FAM114A2, CLIP1, AP4B1, IFFO2, CD300LG, MN1, TSPAN12, CHN2, LRRC27, FXYD2, FAT1, ZNF467, PDE8B,
UBD, TMED1, DUOXA2, KRTAP5-9, IFNLR1, RTKN2, AK5, CFAP73, IFT70A, SLC25A1, PLEC, KANK1, DNAH17, RBIS, MCCC2, EIF2B5, MRPS12, SLC4A1AP, PPM1H, RPLP0, ANKS4B, SMPDL3A, RPL36A-HNRNPH2, ANKRD46, PKHD1L1,
SLC17A8, PDPN, TFPI2, HEG1, FANCI, CRK, PPCDC, CCDC60, PRDM1, ZNF518A, ITGB3BP, TBC1D14, LIAT1, BDNF, NCAN, XG, CHURC1-FNTB, OVOL2, PRDM15, HEXB, PDAP1, SEPTIN5, PRDM14, SOX6, TSR2,
BIVM, REPS1, MTUS2, VNN2, TBC1D30, MYL3, NPM2, HSF4, CGNL1, NAP1L5, RPS11, HMCN2, TBCB, PRSS33, NAGA, AP3B2, PFKL, NRP2, NUP88, ZNF277, PROC, PELO, ABRA, GCM1, FOXL1,
H2BC1, SLC17A6, HMOX2, LIN7B, TYMP, CADM1, JAZF1, BMP6, MMP24, PIK3R2, PDZD7, AMIGO1, NFIX, CDHR1, SMOC2, ZDBF2, NUDT7, MLF2, ZC3H12A, PTPN14, TRARG1, GNG12, DUSP26, MRPL40, CFAP65,
SLC17A9, GDF2, BMAL2, PLEKHG1, KCNV1, RFX8, OR2H1, NIM1K, POU2F1, PIPOX, CAMK1, ALKBH6, CCN6, YPEL5, AVEN, SH3RF2, KLHDC8A, HES7, HRK, UBL4A, HIVEP2, AVPR1B, RFTN2, MSRB3, HTR3D,
CHD7, SPX, SYNPO, DUOX2, EIF4EBP1, BAHD1, ID3, UQCC6, PES1, TRDMT1, TMEM243, ANO1, PROX1, TRAJ37, NPY1R, SKOR2, PRPF18, LRRC14B, HIRIP3, TRBV17, LONRF2, DENND3, TAS2R9, TRAJ32, UQCR10,
CSRP1, HOXD12, FAM240A, PDCL, CAMK1D, ANXA13, FXYD5, TMEM45A, GAPDHS, TMEM45B, PCDH7, S100A2, MYLIP, GPR63, NDUFB11, OR1J1, IGKJ5, LRRFIP2, KCNT1, SNCAIP, KHDC4, WDR24, SLC5A11, JAML, DIPK1C,
NT5C1A, LZTR1, TNFRSF11B, MMRN2, NUFIP1, SLC47A2, OR6J1, FBXO40, FKRP, TRAJ38, POMT1, CELF2, SLC35F3, SCP2, PLPPR2, ZW10, SH3TC1, BCORL1, CMSS1, AFF3, ASPA, TFAP2A, ATP8B4, HTR5A, ALPK1,
MOXD1, ADAM29, EMILIN2, HOXD13, ZIC4, ADCYAP1, SPR, ANKH, KIF25, ZNF541, SSH1, CABP7, NCMAP, RBPMS, MDH2, IGKJ4, PSMG4, CTSA, CLEC2L, CEP44, NEXN, CCDC122, VSTM4, EFNA4, NPPB,
KMT5B, GDF15, RNPEP, KLF2, CRYZL1, IRS2, ZNF75A, PPFIA1, RPS15, SLC3A1, PRC1, GPI, CMTM2, PFKFB3, B4GALNT3, NME5, FFAR4, MED12, GPC3, DNAJC25-GNG10, LIN7C, SELENOF, KIAA0319, LEF1, EGLN1,
HSP90AB1, TSGA10, PLCB2, DNAJC25, CETN3, ARIH2, DYRK2, AARS2, BCL2, EML4, SMIM28, HTR3A, FMO5, AP3S2, S100A3, MTR, ADCY9, SOX10, FXYD3, GTF2A1L, MTMR2, ATP6V1B2, RTTN, CNPY1, CPLX2,
EPHA5, COMMD2, SRGAP3, BNIP1, STRIP2, AK4, ZNF227, GFRA2, PDIK1L, WRAP73, HCAR1, PDGFB, TMEFF2, WRAP53, TET2, SPO11, PCSK1, CRTAC1, KRT8, RAB36, CHCHD4, CENPO, GNB4, AOPEP, FMN2,
RBFOX1, KCNJ9, DRC11L, FSTL4, RIPPLY3, KIAA1217, GTF3C5, TP53INP2, NSG1, SLC16A10, PLCH2, COL13A1, BHLHE41, MMS19, CDC20B, TTBK1, ADA2, CELSR1, NPLOC4, VSIG1, INTS12, KNSTRN, LGR5, TMEM18, OPCML,
EMC2, KRT7, CDH6, HEXA, RGS2, LSM1, SCML4, COX7A1, FOXJ1, CRACD, AQP5, GNG11, ZNF14, CDH13, SLC16A6, AKNAD1, ZDHHC21, ARSL, RIIAD1, TMEM221, TOB1, LPAR2, LUZP2, MCOLN2, GPX8,
RAB8B, TRIB2, PTGER4, TTLL6, OVOL1, NSL1, TUBA4A, MPP2, CCND2, C2CD4C, GPBP1L1, PXYLP1, KICS2, RSAD2, TRAJ30, MMP23B, CS, SACK1B, PNRC1, SOX9, DCTN6, FOXO1, SYCP1, CLVS2, QSOX1,
ZNF830, NEUROD1, LHFPL6, FOXK2, TSHZ2, CFAP68, P2RY6, RFX4, RB1CC1, BMPR1B, MEAF6, SMIM12, ACSL5, EVA1B, HAS3, SLC33A1, COMMD3, CIB4, MEIOC, TAFA2, ECT2L, NCDN, SBSN, TKTL1, B3GAT1,
STOML3, CRLF1, LRP2, ERG, ZBTB16, HOXD1, SV2B, GRAMD2A, ZNF697, DPP7, CITED1, CYP27B1, CNOT8, SSBP1, OSR2, HSD11B1, ZP2, YPEL1, FEV, NEDD9, ZNF461, STOX1, UTRN, ZNF618, CTNNA1,
CMTM3, KLHL3, RASAL1, PIGA, C13orf42, SLC37A1, GRIN2B, GGT6, ADAD2, ACY3, BPIFC, LAIR2, ARPP21, KIF2A, PLPP7, SIL1, SH3BGRL, FZD8, RHOC, PDZRN3, TBPL1, CD40LG, MCEE, SHISAL2B, SLAIN1,
SLC2A2, ROCK1, ITPRIPL1, DAO, CLSTN3, CDCA3, DCXR, SIRPB2, CAPN9, PRM1, ZNF783, VPS13D, RIPK4, CYP27C1, GABPB2, MAP3K8, IGFBP7, ATRNL1, HOPX, GFPT2, DRC2, PTTG1IP, BCAS1, TAT, COL2A1,
ATRAID, GAS6, PGRMC1, ALDOA, DCAF8, FOXA1, SCN2B, TRIM52, POU2F2, FOXI3, TRAJ35, MKRN3, SLC15A2, FRMD4B, ARPC5, XPNPEP1, CDC42SE1, TDG, SUSD4, PGAM2, KCND2, SOAT1, HOXA13, PPIE, TACR1,
OTULINL, TEKTIP1, PSMB7, GLRX, PAX5, SDF2L1, CXCL10, ZDHHC6, IGLV5-48, ANXA4, KCNMB4, ITLN2, CPLANE1, TRIM13, INSM2, COLGALT1, EPN3, MAP3K7CL, PPP1R13L, PSMA8, ACHE, PBX3, SLC26A5, CCDC194, SLC22A3,
MT-CO3, IL1R1, PDE7B, GRHL1, DPH1, PPM1B, CFAP53, CEP164, MDS2, GNG2, HSD11B2, HDAC11, LRRC15, SCGB2A1, WFDC1, RTN4R, NPFFR1, KCNJ10, ADGRF2P, CCK, ELAPOR1, KRT27, MAGEA10, ZNF521, NKX2-5,
CD34, SLC16A2, ARMH1, ZFR2, ADISSP, HOXA3, CADPS, WNT8B, SLC9A6, CHST11, ATF4, GREB1, RIMKLA, ZNF711, ALDH3A1, FOXC1, LCN9, ITGA7, MICU2, SRSF12, FRMPD1, WDR48, RRAGD, PCBP3, GRHL2,
GSTM3, MYO6, ARHGEF25, VTI1A, NPAS4, RNF220, PLEKHF2, KCNAB2, PDIA4, PHF5A, NCBP2L, CRABP1, SFTPC, ENPP2, GSDME, TBX1, IGFBP3, MIS18BP1, EPB41L4A, PENK, PNMA8B, B4GALNT1, TEAD1, SPP1, SATL1,
LOC112694756, NPTN, TMEM266, FOXN4, ETV3L, MFN1, MRPS2, CBX2, NMUR1, FGFR1, PKD1L1, EIF4E1B, TMEM192, SLC6A19, TUBA1C, OLIG2, PRICKLE1, TRIM41, TTI2, DNAH11, UCP2, HTRA4, WT1, HTR3B, DZIP1,
INAFM2, HRH1, SLC22A31, EIF2B3, CRHR1, TM9SF1, PYCR3, HDAC2, DPYS, IQSEC2, ITIH5, PSMD3, PAX6, CFAP100, PCSK6, MIER1, FAAH, JPH3, TRIM75, CD72, MPHOSPH6, FAM120A2P, KCNJ2, NODAL, P4HA3,
DRGX, ALKBH4, RASL12, FEZ1, GCA, BACE2, MPPE1, MDFI, MYOC, ZBTB8B, ACAN, SMAD3, IKZF5, PIGN, COMMD3-BMI1, IL15RA, KNDC1, ATXN7L1, MTF1, DPYSL2, ARHGAP44, ACVR1B, SH3RF3, UCP1, RALGDS,
KLHL14, ZCCHC7, SCAMP5, SH3BP5, ODAD2, CYCS, GHRH, FOXB1, LRIT3, DUSP8, HSDL1, ADCY4, PI4KA, CDCA8, RDH10, ACADL, FZD2, SIX4, NR2E1, G3BP1, FGF23, CYP11B1, RTN4, LMAN1, SNAP29,
SLC27A6, TLL2, TRMT13, TSHZ1, H2BW1, LRRC36, KCNC1, SEC22B, METAP1D, ALPK3, DGCR2, CCNO, UBE2Q1, UBE2E1, CDK6, ARMCX2, MARCHF10, IFRD1, IGLV1-40, LGALS1, COL27A1, SPOCK2, BARHL1, AFTPH, PROX2,
PPEF1, C19orf47, RSRC1, CCDC28B, RSRP1, GLT8D2, DLX1, NALF1, APCDD1L, BEND7, KCNH7, IRX6, TFEB, UQCC2, APOB, SLC35D3, KRT26, KDM7A, IDH3A, TMEM94, MATCAP2, DSG3, LATS2, OLIG3, TMEM38B,
ASB14, PKD1L2, SH3PXD2A, LRRC3, DIP2C, PRKCH, RAB30, ZNF529, FLT3, MARCKS, B3GNT5, YJU2B, TNRC6A, ATP2B1, GCNT2, TNFRSF10C, AKAIN1, PHGDH, ALG14, TNFRSF8, ALDH3B1, EPS8, TRAF3IP3, STK39, LRRC37A3,
NAB2, KCNIP3, ABHD15, UQCR11, LILRB4, KRT15, PGPEP1, MANEAL, LHX5, FGFR2, PLXNB3, PCNX3, BCR, P4HB, TMEM88, LTBP3, SLC35F4, RAB26, DSP, SAMD11, PLCG2, GNPAT, PLXNC1, RIMKLB, HEY2,
CBFB, NSG2, NREP, HOXD10, WNT4, TMEM35A, HPGD, NR2F2, GPR39, NETO2, NETO1, WNT5B, PDLIM2, BTBD9, FTSJ3, ZNF81, BCAS2, H2AC20, CCDC150, HOXA2, IRF8, NLRC3, TMEM181, CREB5, NAB1,
STK25, TEKT5, KIAA1549, THBS2, C2CD2, IGLV8-61, NFASC, TTC21B, REXO4, CNDP1, TTPA, GJC1, KLB, SLC38A8, ZFPM2, TEX53, TIGD2, TRERF1, ROBO3, ZPBP2, MAP3K5, TBCA, MGLL, MPPED2, SOWAHB
